Organism: Homo sapiens
Source: Harmonizome dataset GeneRIF Biological Term Annotations
Set type: biological term
Association: gene-biological term associations from literature-supported statements describing functions of genes
Measurement: association by literature curation

Genes (8):
EP300, FLT1, HDAC7, HSPA9, PDGFB, TGFB1, TGFB2, VEGFB

Gene set: factorb
